Organism: Homo sapiens
Source: Probes & Drugs

Targets (5):
- EGFR (epidermal growth factor receptor): biochemical pActivity 5.16
- FLT3 (fms related receptor tyrosine kinase 3): biochemical pActivity 6.02
- KDR (kinase insert domain receptor): biochemical pActivity 6.35
- KIT (KIT proto-oncogene, receptor tyrosine kinase): biochemical pActivity 5.43
- MET (MET proto-oncogene, receptor tyrosine kinase): biochemical pActivity 7.72

Compound: PD134531
